Gene set: Larynx atresia
Species: Homo sapiens
Database: Enrichr library Rare Diseases AutoRIF ARCHS4 Predictions
Set type: genes associated with a disease
Resource: https://amp.pharm.mssm.edu/geneshot/

Genes (200):
GNB2 CANT1 SLC66A2 CORO1B CMTR1 AP1B1 SEC61A1 RAB35 TM9SF4 TAOK2 SEPTIN9 TYMP RPS6KA4 TPCN1 TBC1D2B ELF4 RUSF1 MAPKAPK2 ARHGEF2 UNC93B1 CERS2 EIF4G1 SDF4 CLUH USF2
PLEKHO2 SZRD1 AMDHD2 SBNO2 WDR1 LRP10 NAGLU ABCD1 STAT6 SLC4A2 TYK2 TNFRSF1A WDTC1 FLII BCL3 SLC12A7 ARHGEF11 SART1 DNM2 RAB20 PHRF1 TMEM127 ZDHHC5 ARAP1 KCNQ1
PRKCD MINK1 BAG6 PCYT2 RXRA TPD52L2 C1QC ISY1-RAB43 AP5Z1 POR PTBP1 TICAM1 CTDSP1 PLEKHM2 CHMP4B SKIC2 TBC1D9B MGAT1 SELENOP ERGIC1 SH3BP1 MED25 ACP2 MGAT4B AKT1S1
GRAMD4 CTSH OGFR EHBP1L1 GRN P4HB SMARCD2 CEBPB C4A CD81 TRIM25 CLASRP HDLBP KDM5C ZNF710 BLTP2 PARP10 CYP27A1 USP19 PBX2 DCAF15 IL13RA1 PSAP XAB2 CLCN7
CAPNS1 ANAPC2 SEPHS2 PPP1R12C SLCO2B1 PNPLA6 CLPTM1 TFE3 MVP TOM1 RAB1B NECTIN2 TMEM259 ARFGAP1 CTSD PCNX3 TMBIM1 APLP2 UPF1 VASP SLC38A10 TNIP1 PPP6R2 ERF LAMP1
CCDC71 LGALS9 SLC39A7 CTSZ ACADVL CAPN1 RRBP1 INF2 PRKCSH SUPT6H GAA KIAA2013 MAP3K11 ASGR2 TGOLN2 AKT1 PACSIN2 SURF4 NELFB RAPGEF1 SPSB1 RAB5C CAPZB PLXNB2 ABCC1
TCIRG1 STK40 CYFIP1 MOGS EPHX1 FURIN NUCB1 ANXA11 ALDH4A1 CNOT3 WDR81 SCAF1 GNAI2 TNFRSF14 U2AF2 GRINA LRP5 INTS1 KHNYN ACIN1 INPPL1 NOP9 ARHGEF10L TMEM63B ZSWIM8
APH1A CREG1 SEC16A ZNF865 REXO1 C2 MAN2B1 FCGRT ATXN2L SLC15A3 KLF16 GAK TJP2 PCK2 H6PD MYO9B SMG5 GANAB CIC ESRRA FBRS CHPF2 SRC PPP6R1 LASP1
